lupus cutaneous
Homo sapiens, DisGeNET, all sources

UMLS: C0746306
Class: Disease or Syndrome

Score below 0.1, mostly text-mined (16):
VGLL3, ACR, HLA-DQA1, HLA-DRB1, HMGB1, HSPE1, IFNA1, IFNA13, MX1, SELP, TREX1, IFNK, VSIR, RBM45, MIR485, CCR2
